Gene list: GOBP_GERMINAL_CENTER_B_CELL_DIFFERENTIATION
Species: Homo sapiens
Database: MSigDB 2026.2.Hs, GO biological process
Description: germinal center B cell differentiation
Exact source: GO:0002314

Members (7):
IL21, CDH17, PHF14, SPI1, IL6, IRF8, POU2AF1
